Organism: Mus musculus
Source: miEAA, GO Annotations indirect mature

microRNAs (4):
mmu-miR-1894-5p, mmu-miR-343, mmu-miR-3473c, mmu-miR-760-5p

microRNA set: viral translational frameshifting (GO:0075523)
